GO term: basement membrane assembly
Species: Danio rerio
Database: Gene Ontology annotations
Description: The aggregation, arrangement and bonding together of a set of components to form a basement membrane, a part of the extracellular region that consists of a thin layer of dense material found in various animal tissues interposed between the cells and the adjacent connective tissue.
Identifier: GO:0070831
Parent terms: is a basement membrane organization; is a extracellular matrix assembly
Aspect: biological process
Evidence codes: IBA biological aspect of ancestor; IMP mutant phenotype

Genes annotated directly (3):
- pxdn (peroxidasin): acts upstream of or within, IMP PMID:24344311
- col14a1a (collagen, type XIV, alpha 1a): acts upstream of or within, IMP PMID:23325806; IMP PMID:30031067
- lamb2 (laminin subunit beta 2): acts upstream of or within, IMP PMID:19736328 | involved in, IBA

Genes annotated directly: involved in, IBA (6):
- lama3 (laminin subunit alpha 3)
- lamb1b (laminin subunit beta 1b)
- lamb2l (laminin, beta 2-like)
- lamb4 (laminin subunit beta 4)
- si:ch211-158d24.2 (si:ch211-158d24.2)
- si:ch211-241e1.3 (si:ch211-241e1.3)
